renal artery obstruction
Homo sapiens, Alliance of Genome Resources disease annotations

Narrowing or occlusion of the RENAL ARTERY or arteries. It is due usually to ATHEROSCLEROSIS; FIBROMUSCULAR DYSPLASIA; THROMBOSIS; EMBOLISM, or external pressure. The reduced renal perfusion can lead to renovascular hypertension (HYPERTENSION, RENOVASCULAR).

Identifier: DOID:2972
Synonyms: Renal Artery Obstructions; Renal Artery Stenoses; Renal Artery Stenosis
Parent terms: is a renal artery disease; is a kidney disease; is a Arterial Occlusive Diseases
Evidence codes: IEA electronic annotation; IEP expression pattern

Associated genes (3):
- CD40 (CD40 molecule): marker, IEP PMID:23399713
- SOD1 (superoxide dismutase 1): marker via orthology, IEA based on Sod1 (Rno)
- APOC3 (apolipoprotein C3): marker, IEP PMID:21613792
